protein arginylation
Candida tropicalis MYA-3404, Gene Ontology annotations

The conjugation of arginine to the N-terminal aspartate or glutamate of a protein; required for the degradation of the protein via the ubiquitin pathway.

Identifier: GO:0016598
Synonyms: protein amino acid arginylation
Parent terms: is a protein modification process; part of ubiquitin-dependent protein catabolic process
Aspect: biological process
Evidence codes: IEA electronic annotation

Genes annotated directly (1):
- CTRG_01088 (arginyltransferase): acts upstream of or within, IEA
